GO term: phosphoribosylglycinamide formyltransferase activity
Species: Escherichia coli K-12
Database: Gene Ontology annotations
Description: Catalysis of the reaction: 10-formyltetrahydrofolate + N1-(5-phospho-D-ribosyl)glycinamide = tetrahydrofolate + N2-formyl-N1-(5-phospho-D-ribosyl)glycinamide.
Identifier: GO:0004644
Parent terms: is a hydroxymethyl-, formyl- and related transferase activity
Aspect: molecular function
Evidence codes: EXP inferred from experiment; IBA biological aspect of ancestor; IDA direct assay; IEA electronic annotation

Genes annotated directly (2):
- purN (phosphoribosylglycinamide formyltransferase 1): enables, IDA PMID:2185839; EXP PMID:350869; IEA; IBA
- purT (phosphoribosylglycinamide formyltransferase 2): enables, IEA
